Organism: Homo sapiens
Source: CellMarker 2.0
Tissue: Brain
Condition: normal

Marker genes (2):
- NFKB1 (nuclear factor kappa B subunit 1): experiment (PMID 34497421)
- CD83 (CD83 molecule): experiment (PMID 34497421); review (PMID 34223696)

Cell type: Mature dendritic cell, Brain
Cell Ontology: CL:0000841
Papers: Diversity of transcriptomic microglial phenotypes in aging and Alzheimer's disease. Alzheimer's & dementia : the journal of the Alzheimer's Association 2021 (PMID 34223696) | A lymphocyte-microglia-astrocyte axis in chronic active multiple sclerosis. Nature 2021 (PMID 34497421)
